Disease: Marfan Syndrome
Species: Homo sapiens
Database: DisGeNET, all sources
UMLS: C0024796
Class: Disease or Syndrome

Score 0.3 or more (11):
- FBN1 (fibrillin 1)
- TGFBR2 (transforming growth factor beta receptor 2)
- LTBP2 (latent transforming growth factor beta binding protein 2)
- CBS (cystathionine beta-synthase)
- MMP2 (matrix metallopeptidase 2)
- MMP9 (matrix metallopeptidase 9)
- NOS2 (nitric oxide synthase 2)
- CAT (catalase)
- LAMC1 (laminin subunit gamma 1)
- SOD1 (superoxide dismutase 1)
- SOD2 (superoxide dismutase 2)

Score 0.1 to 0.3 (7):
FBN2, TGFBR1, MUS81, EGF, ELN, KCNQ1, TGFB1

Score below 0.1, mostly text-mined (112):
- AGTR1 (angiotensin II receptor type 1)
- COL1A2 (collagen type I alpha 2 chain)
- AGT (angiotensinogen)
- DCN (decorin)
- TGFB2 (transforming growth factor beta 2)
- COL3A1 (collagen type III alpha 1 chain)
- SMAD2 (SMAD family member 2)
- ACTA2 (actin alpha 2, smooth muscle)
- LRP1 (LDL receptor related protein 1)
- SMAD3 (SMAD family member 3)
- MMP14 (matrix metallopeptidase 14)
- MT-CO2 (mitochondrially encoded cytochrome c oxidase II)
- PKD1 (polycystin 1, transient receptor potential channel interacting)
- PPARG (peroxisome proliferator activated receptor gamma)
- MAPK1 (mitogen-activated protein kinase 1)
- MAPK3 (mitogen-activated protein kinase 3)
- TAGLN (transgelin)
- TNF (tumor necrosis factor)
- ADAMTS1 (ADAM metallopeptidase with thrombospondin type 1 motif 1)
- MMRN1 (multimerin 1)
- ADAMTSL4 (ADAMTS like 4)
- CD109 (CD109 molecule)
- ACTB (actin beta)
- ALOX5 (arachidonate 5-lipoxygenase)
- ANGPT2 (angiopoietin 2)
- ATM (ATM serine/threonine kinase)
- BGLAP (bone gamma-carboxyglutamate protein)
- BRAF (B-Raf proto-oncogene, serine/threonine kinase)
- VPS51 (VPS51 subunit of GARP complex)
- CD34 (CD34 molecule)
- CD44 (CD44 molecule (IN blood group))
- CDH5 (cadherin 5)
- CNN1 (calponin 1)
- COL1A1 (collagen type I alpha 1 chain)
- COL2A1 (collagen type II alpha 1 chain)
- COX8A (cytochrome c oxidase subunit 8A)
- CRK (CRK proto-oncogene, adaptor protein)
- CRP (C-reactive protein)
- MAPK14 (mitogen-activated protein kinase 14)
- CSF2 (colony stimulating factor 2)
- VCAN (versican)
- DECR1 (2,4-dienoyl-CoA reductase 1)
- EPHB2 (EPH receptor B2)
- FXN (frataxin)
- CCN1 (cellular communication network factor 1)
- LAMC2 (laminin subunit gamma 2)
- FADS3 (fatty acid desaturase 3)
- LOX (lysyl oxidase)
- MET (MET proto-oncogene, receptor tyrosine kinase)
- MFAP1 (microfibril associated protein 1)
- MFAP4 (microfibril associated protein 4)
- MMP3 (matrix metallopeptidase 3)
- MMP12 (matrix metallopeptidase 12)
- MMP13 (matrix metallopeptidase 13)
- MTHFR (methylenetetrahydrofolate reductase)
- MYBPC3 (myosin binding protein C3)
- NF1 (neurofibromin 1)
- NOS3 (nitric oxide synthase 3)
- NOTCH1 (notch receptor 1)
- NOTCH3 (notch receptor 3)
- PLXNA2 (plexin A2)
- MAP2K7 (mitogen-activated protein kinase kinase 7)
- PTGS2 (prostaglandin-endoperoxide synthase 2)
- REN (renin)
- ROS1 (ROS proto-oncogene 1, receptor tyrosine kinase)
- ACSM3 (acyl-CoA synthetase medium chain family member 3)
- SCD (stearoyl-CoA desaturase)
- SLC3A1 (solute carrier family 3 member 1)
- SLC12A3 (solute carrier family 12 member 3)
- SLN (sarcolipin)
- SULT1E1 (sulfotransferase family 1E member 1)
- TGFB3 (transforming growth factor beta 3)
- TGFBI (transforming growth factor beta induced)
- TGFBR3 (transforming growth factor beta receptor 3)
- THBS1 (thrombospondin 1)
- TIMP2 (TIMP metallopeptidase inhibitor 2)
- TIMP3 (TIMP metallopeptidase inhibitor 3)
- TP53 (tumor protein p53)
- VEGFA (vascular endothelial growth factor A)
- TRPV1 (transient receptor potential cation channel subfamily V member 1)
- VWF (von Willebrand factor)
- AIMP2 (aminoacyl tRNA synthetase complex interacting multifunctional protein 2)
- HBHR (alpha-thalassemia/mental retardation syndrome, type 1)
- AXIN2 (axin 2)
- CLDN6 (claudin 6)
- SLC33A1 (solute carrier family 33 member 1)
- KLF4 (KLF transcription factor 4)
- GRAP2 (GRB2 related adaptor protein 2)
- GAL3ST1 (galactose-3-O-sulfotransferase 1)
- RBM8A (RNA binding motif protein 8A)
- FBLN5 (fibulin 5)
- SLC35A1 (solute carrier family 35 member A1)
- AHSA1 (activator of HSP90 ATPase activity 1)
- SIRT1 (sirtuin 1)
- PART1 (prostate androgen-regulated transcript 1)
- SUMF2 (sulfatase modifying factor 2)
- RNF19A (ring finger protein 19A, RBR E3 ubiquitin protein ligase)
- POLDIP2 (DNA polymerase delta interacting protein 2)
- SIGLEC7 (sialic acid binding Ig like lectin 7)
- GPR162 (G protein-coupled receptor 162)
- NOX4 (NADPH oxidase 4)
- CASZ1 (castor zinc finger 1)
- P3H2 (prolyl 3-hydroxylase 2)
- SPRTN (SprT-like N-terminal domain)
- FBN3 (fibrillin 3)
- DCBLD2 (discoidin, CUB and LCCL domain containing 2)
- PTPRVP (protein tyrosine phosphatase receptor type V, pseudogene)
- SPESP1 (sperm equatorial segment protein 1)
- PGR-AS1 (PGR antisense RNA 1)
- LOC102724560 (cystathionine beta-synthase like)
- CST12P (cystatin 12, pseudogene)
- MTCO2P12 (MT-CO2 pseudogene 12)
